GOBP_COLLAGEN_CATABOLIC_PROCESS
Mus musculus, MSigDB 2026.2.Mm, GO biological process

collagen catabolic process

Exact source: GO:0030574

Members (40):
BC051665, Cst3, Cts3, Cts8, Ctsb, Ctsj, Ctsk, Ctsl, Ctsm, Ctss, Fap, Idua, Itgb1, Mmp10, Mmp11, Mmp12, Mmp13, Mmp14, Mmp15, Mmp16, Mmp17, Mmp19, Mmp1b, Mmp2, Mmp20,
Mmp21, Mmp23, Mmp24, Mmp25, Mmp3, Mmp7, Mmp8, Mmp9, Mrc2, Plg, Prss2, Retreg1, Retreg2, Retreg3, Vsir
